GO term: smooth endoplasmic reticulum calcium ion homeostasis
Species: Bos taurus
Database: Gene Ontology annotations
Description: Any process involved in the maintenance of an internal steady state of calcium ions within the smooth endoplasmic reticulum of a cell or between the smooth endoplasmic reticulum and its surroundings.
Identifier: GO:0051563
Synonyms: calcium ion homeostasis in smooth endoplasmic reticulum; calcium ion homeostasis in smooth ER; regulation of calcium ion concentration in smooth endoplasmic reticulum; regulation of calcium ion concentration in smooth ER; regulation of smooth endoplasmic reticulum calcium ion concentration; regulation of smooth ER calcium ion concentration
Parent terms: is a endoplasmic reticulum calcium ion homeostasis
Aspect: biological process
Evidence codes: IEA electronic annotation; ISS sequence or structural similarity

Genes annotated directly (1):
- DMTN (dematin actin binding protein): involved in, ISS; IEA
